RGPD4 (Homo sapiens): relations recorded in curated interaction databases

RGPD4 interacts with BTF3 (BioGRID) [PMID 33644029]; CFTR (IntAct/BioGRID) [PMID 26618866]; CIB2 (BioGRID) [PMID 33961781]; FANCD2 (BioGRID) [PMID 31180492]; KDF1 (BioGRID) [PMID 32239614]; KIF20A (BioGRID) [PMID 31586073]; LGR4 (BioGRID) [PMID 24639526]; MCM2 (BioGRID) [PMID 25963833]; PLK1 (IntAct/BioGRID) [PMID 19596235]; RAN (BioGRID) [PMID 33961781]; RICTOR (BioGRID) [PMID 35973513]; USP14 (BioGRID) [PMID 30425250]; UVRAG (IntAct) [PMID 20562859]; ZRANB1 (BioGRID) [PMID 35944360].